nuclear protein quality control by the ubiquitin-proteasome system
Sus scrofa, Gene Ontology annotations

A protein quality control pathway that results in the breakdown of misfolded, damaged or unassembled proteins via a mechanism in which the proteins are ubiquitinated, and then targeted to nuclear proteasomes for degradation.

Identifier: GO:0071630
Synonyms: nucleus-associated proteasomal ubiquitin-dependent protein breakdown; nucleus-associated proteasomal ubiquitin-dependent protein catabolism; nucleus-associated proteasomal ubiquitin-dependent protein degradation; ubiquitin-dependent catabolism of misfolded proteins by nucleus-associated proteasome
Parent terms: is a protein quality control for misfolded or incompletely synthesized proteins; is a proteasome-mediated ubiquitin-dependent protein catabolic process; part of cellular response to misfolded protein
Aspect: biological process
Evidence codes: IBA biological aspect of ancestor; IEA electronic annotation; ISS sequence or structural similarity

Genes annotated directly (4):
- UBR5 (ubiquitin protein ligase E3 component n-recognin 5): involved in, IEA
- KLHL15 (kelch like family member 15): involved in, IBA; IEA
- AKIRIN2 (akirin 2): acts upstream of positive effect, ISS
- CUL3 (cullin 3): involved in, IEA
